Gene group: Scribble complex
Species: Homo sapiens
Database: HGNC gene groups
Identifier: HGNC group 1224

Members (4):
- DLG1 (discs large MAGUK scaffold protein 1)
- LLGL1 (LLGL scribble cell polarity complex component 1)
- LLGL2 (LLGL scribble cell polarity complex component 2)
- SCRIB (scribble planar cell polarity protein)
